microRNA: hsa-miR-223
Species: Homo sapiens
Database: miRecords validated targets

Validated targets (7):
- EPB41L3 (erythrocyte membrane protein band 4.1 like 3): PMID 21628394
- FBXW7 (F-box and WD repeat domain containing 7): PMID 20826802
- IRS1 (insulin receptor substrate 1): PMID 19502786
- LMO2 (LIM domain only 2): PMID 19017354, 19278969
- NFIA (nuclear factor I A): PMID 16325577
- RHOB (ras homolog family member B): PMID 19850724
- STMN1 (stathmin 1): PMID 18555017
